# GO0019861 flagellum

Organism: Mus musculus
Source: miEAA, miRWalk GO mature

microRNAs (16):
mmu-miR-324-3p, mmu-miR-449a-5p, mmu-miR-297a-5p, mmu-miR-136-5p, mmu-miR-103-3p, mmu-miR-15a-5p, mmu-miR-19b-3p, mmu-miR-122-5p, mmu-miR-96-5p, mmu-miR-17-5p, mmu-miR-107-3p, mmu-miR-24-3p, mmu-miR-541-5p, mmu-miR-340-5p, mmu-miR-301b-3p, mmu-miR-34b-5p
